GO term: thiamine binding
Species: Mus musculus
Database: Gene Ontology annotations
Description: Binding to thiamine (vitamin B1), a water soluble vitamin present in fresh vegetables and meats, especially liver.
Identifier: GO:0030975
Synonyms: thiamin binding; vitamin B1 binding
Parent terms: is a vitamin binding; is a cation binding; is a alcohol binding; is a heterocyclic compound binding; is a sulfur compound binding
Aspect: molecular function
Evidence codes: IEA electronic annotation

Genes annotated directly (1):
- Tpk1 (thiamine pyrophosphokinase): enables, IEA
